Gene set: PMC9538974-JCB 202111137 TableS3.xlsx-AD16 EX527 Up Genes GO BP-Unnamed 142
Species: Homo sapiens
Database: Enrichr library Rummagene signatures
Study: PMC9538974
Set type: gene sets mined from supplementary tables of open-access papers
Resource: https://rummagene.com/

Labelled up (15):
- APCDD1 (APC down-regulated 1)
- ARHGEF11 (Rho guanine nucleotide exchange factor 11)
- BAIAP3 (BAI1 associated protein 3)
- CANX (calnexin)
- DNAJC5 (DnaJ heat shock protein family (Hsp40) member C5)
- DTX3L (deltex E3 ubiquitin ligase 3L)
- DYRK3 (dual specificity tyrosine phosphorylation regulated kinase 3)
- KIF3C (kinesin family member 3C)
- LTBP1 (latent transforming growth factor beta binding protein 1)
- MACROH2A1 (macroH2A.1 histone)
- MAGI1 (membrane associated guanylate kinase, WW and PDZ domain containing 1)
- SLC43A2 (solute carrier family 43 member 2)
- STAT6 (signal transducer and activator of transcription 6)
- TRAK1 (trafficking kinesin protein 1)
- TRIM25 (tripartite motif containing 25)
